Organism: Homo sapiens
Source: HGNC gene groups

Members (30):
NDUFAB1 NDUFB1 NDUFA3 NDUFA10 NDUFA7 NDUFB5 NDUFS4 NDUFC1 NDUFA5 NDUFB6 NDUFB3 NDUFC2 NDUFB9 NDUFB7 NDUFB10 NDUFA8 NDUFS6 NDUFA11 NDUFA9 NDUFV3 NDUFS5 NDUFB8 NDUFB2 NDUFB11 NDUFB4
NDUFA1 NDUFA13 NDUFA2 NDUFA6 NDUFA12

Gene group: NADH:ubiquinone oxidoreductase supernumerary subunits (NDUF)
References: PMID:25209663.
Identifier: HGNC group 1150
Parent terms: subgroup of Mitochondrial complex I: NADH:ubiquinone oxidoreductase subunits
